# aclatonium

Organism: Homo sapiens
Source: DrugCentral

Targets (5):
- CHRM1 (cholinergic receptor muscarinic 1): agonist; mechanism of action; gpcr
- CHRM2 (cholinergic receptor muscarinic 2): agonist; mechanism of action; gpcr
- CHRM3 (cholinergic receptor muscarinic 3): agonist; mechanism of action; gpcr
- CHRM4 (cholinergic receptor muscarinic 4): agonist; mechanism of action; gpcr
- CHRM5 (cholinergic receptor muscarinic 5): agonist; mechanism of action; gpcr
